Transcription factor: ZBTB49 (zinc finger and BTB domain containing 49)
Species: Homo sapiens
Database: ChEA3 tissue library, breast
Content: genes co-expressed with the factor in samples of this tissue

Co-expressed genes (300):
TMEM81, TREML5P, BFSP2, KCTD5, ATP5PDP4, RP11-671E7.1, ZNF416, ZNF749, RP1-229K20.8, RNPS1P1, AC005008.3, MUPP, LELP1, PRAMEF29P, XXYAC-YR12DB5.1, BX682235.1, PAXBP1P1, RP11-46I8.1, RPS26P21, IL6RP1, HTR3D, HMGN2P19, RP11-451O18.1, RNF113A, CTD-2017D15.1,
COL11A2P1, CTC-412M14.6, DDTP1, RP13-228J13.10, RNF34, RP11-8L8.1, OR5G1P, RP11-555H23.1, PRPF19P1, OR9G3P, SERPINA7P1, SEC14L2, MED15P3, USP38, PRADC1P1, FRMD8P1, KRT18P13, OSTCP2, ALOX12P1, RP11-972P1.8, BCRP9, ADGRF5P2, IGLC4, NXF5, RP1-229K20.9,
TAAR4P, REEP1, RP11-221H10.2, RP11-420K14.3, R3HCC1L, MTCO3P46, RP11-101B14.1, TULP3P1, IGHV1OR21-1, RP11-379P1.4, RP11-561B11.1, POLR2KP2, IGLV3-31, NDUFB4P4, DUTP4, RP11-406A20.5, WHRN, TRBV2, RP11-641A6.5, IFNA13, GRXCR1, KB-288A10.19, CTD-2331H12.8, RP11-109E12.4, CBY2,
MTND4LP21, METTL17, SNX11, WNT10A, C14orf119, FAM209B, AC073464.6, ZNF335, RP11-134K13.2, OR5M1, SLBP, KCTD2, RNF6, ZSCAN26, LRWD1, KRTAP4-7, CXCR3, SUMO2P7, CIAO2AP1, MAIP1, IQCF6, GPR33, CTD-2564P9.3, TWNK, KANSL2,
MTAPP1, RP11-382N13.6, PRDM4, CFL1P6, PPP4R1L, USP17L1, OR4S1, AC244489.1, CYCSP32, ATP6V1F, NOL10, MRPL44, ASNSD1, IFITM4P, FNBP1P1, C3orf38, TRAV8-6, RP11-330M2.3, RP11-456A14.1, ARX, PPP3R1, TNPO1P1, MAD2L1BP, NDUFV2P1, BPY2,
BPY2B, BPY2C, NEUROD6, NSFL1C, RNF4, RIOK2, PKMP1, RPL12P44, ARB2BP, OR7E149P, ATF1, DUSP12, ENOPH1, GRPEL1, MMADHC, CPNE4, FUNDC2, NOP16, ZBTB2, AC108039.3, NPIPA8, MRM3, BUD31, TMEM128, MTND5P41,
LYSET, RINT1, ST13P18, ZNF971P, PSMB6, NOX3, ZSCAN32, PRMT5, RP11-627D16.2, BTF3L4P2, USP39, TBK1, PHF5A, USP32P3, SNX6, SNAI3, NHEJ1, PDCL3, RP11-727F15.14, RAB28, RFWD3, RP1-305G21.1, FAM186A, AL022067.1, BRMS1L,
RP11-420K14.2, ADO, ORC5, GTF2H2C_2, RAB5A, PHTF1, SNX19P3, ACP3, PCMT1, BNIP1, XRCC4, IFNL1, RPL23AP60, USP10, RP11-408P14.1, ZC3H7A, LYSMD3, ALKBH1, FRAT2, CDC26, TRIAP1, UIMC1, GON7, WDSUB1, THOC3,
MOAP1, DDX28, POLR1H, SLC30A5, COPS4, SPIN2B, NIF3L1, DNAAF2, RP11-599B13.6, ABRA, ZUP1, TAF9, RP11-748H22.2, CPSF4, SF3B6, PFKP, PSMB5, GSKIP, USP12, NFYA, VCPKMT, ZNF410, ARPC3, TAF7, NHP2,
KTI12, POLR3C, CCT7, RP11-73M18.2, PLEKHB2, PCNPP1, CHCHD4, GNPNAT1, EEF1A1P19, RBBP8P1, ZNF92P1Y, RP11-373E16.1, EEF1B2, OXSM, NOP14, TMEM184C, ZBTB14, ATP6V1E1, RAD17, PSMD14, RP11-12J10.3, RARS1, MARCHF5, IMMT, NUDCD1,
EIF4G2, NOAZFP, THOC7, CNIH3, AMMECR1L, CDK7, TXNDC9, THEM5, MMGT1, CBLL1, ZNF625-ZNF20, TMEM177, CHCHD3, UBE2K, RTP5, XRCC6, COQ2, EIF4A1, TRBV3-1, MRPS31P4, RP11-423H2.1, LRR1, LAIR2, PPIAP33, MCMBP,
HMGN4, PI4K2B, HDAC3, SMN2, FAF2, ZNF134, CHD1L, CD101, FRAT1, TRAF6, NRAS, MYL12A, SPRYD7, HORMAD2, VDAC2, CEP120, OR2I1, RRP36, ETF1, GAPDHP41, FASTKD5, POLR3F, EAF1, ZNF174, EIPR1
